# GOBP_POSITIVE_REGULATION_OF_MIRNA_CATABOLIC_PROCESS

Organism: Homo sapiens
Source: MSigDB 2026.2.Hs, GO biological process

positive regulation of miRNA catabolic process

Members (7):
- DNM3OS (DNM3 opposite strand/antisense RNA)
- HOTTIP (HOXA distal transcript antisense RNA)
- LIN28B (lin-28 RNA binding posttranscriptional regulator B)
- NEAT1 (nuclear paraspeckle assembly transcript 1)
- PNPT1 (polyribonucleotide nucleotidyltransferase 1)
- ZC3H12A (zinc finger CCCH-type containing 12A)
- ZSWIM8 (zinc finger SWIM-type containing 8)

Exact source: GO:2000627
